Organism: Mus musculus
Source: miEAA, miRTarBase mature

microRNAs (1):
- mmu-miR-7b-5p

microRNA set: Parva
